Organism: Mus musculus
Source: MSigDB 2026.2.Mm, Mammalian Phenotype Ontology

Members (12):
Mecom, Aldh1a2, Sall4, Tbx4, T, Ift140, Ccnf, Tmem132a, Rbl2, Gdf11, Sirt1, Tbx3

Set: MP_ABNORMAL_HINDLIMB_BUD_MORPHOLOGY
any structural anomaly of the limb bud that develops into a hindlimb (usually the leg or back limb in mammalian species)
Exact source: MP:0013167
